Organism: Homo sapiens
Source: miEAA, miRTarBase mature

microRNAs (3):
- hsa-miR-26b-5p
- hsa-miR-124-3p
- hsa-miR-335-5p

microRNA set: ASPN
